microRNA set: spongiotrophoblast layer development (GO:0060712)
Species: Mus musculus
Database: miEAA, GO Annotations indirect mature

microRNAs (10):
- mmu-miR-1952
- mmu-miR-150-5p
- mmu-miR-5107-5p
- mmu-miR-3473c
- mmu-miR-30e-5p
- mmu-miR-329-3p
- mmu-miR-338-3p
- mmu-miR-362-3p
- mmu-miR-15a-5p
- mmu-miR-466i-3p
